Organism: Homo sapiens
Source: Rat Genome Database disease ontology annotations
Evidence codes: IAGP association of genotype and phenotype; IEP expression pattern; ISS sequence or structural similarity

Genes annotated directly (2):
- ABCB4 (ATP binding cassette subfamily B member 4): IAGP from ClinVar PMID:11313316; IAGP from ClinVar PMID:17726488; IAGP from ClinVar; 41 more
- POT1 (protection of telomeres 1): IEP PMID:28643740

Disease: Gallbladder Disease 1
Identifier: DOID:9004618
Synonyms: CHOLELITHIASIS, LOW PHOSPHOLIPID-ASSOCIATED; GBD1; LPAC
Parent terms: is a gallbladder disease; is a Gallstones
